Organism: Rattus norvegicus
Source: Rat Genome Database Pathway Ontology annotations
Evidence codes: ISO sequence orthology

Genes annotated directly (2):
- Itga2b (integrin subunit alpha 2b): ISO from SMPDB
- Itgb3 (integrin subunit beta 3): ISO from SMPDB

Pathway: tirofiban pharmacodynamics pathway
The pathway of tirofiban-interaction and of the biochemical or physiological responses to drug. Tirofiban is a reversible inhibitor of glycoprotein IIb/IIIa. Genetic variations can cause differences in the response of the organism to the drug.
Identifier: PW:0001744
Parent terms: is a tirofiban drug pathway
